Red blood cell (erythrocyte), Dorsal root ganglion
Mus musculus, CellMarker 2.0

Cell Ontology: CL:0000232
Papers: Single-cell transcriptomic analysis of somatosensory neurons uncovers temporal development of neuropathic pain. Cell research 2021 (PMID 33692491)
Tissue: Dorsal root ganglion
Condition: normal

Marker genes (1):
- Hba-a1 (hemoglobin alpha, adult chain 1): experiment (PMID 33692491)
